signal recognition particle
Bos taurus, Gene Ontology annotations

A complex of protein and RNA which facilitates translocation of proteins across membranes.

Identifier: GO:0048500
Parent terms: is a ribonucleoprotein complex; part of cytoplasm
Child terms with annotated genes: signal recognition particle, endoplasmic reticulum targeting (38)
Aspect: cellular component
Evidence codes: IEA electronic annotation

Genes annotated directly: part of, IEA (6):
SRP14, SRP19, SRP54, SRP68, SRP72, SRP9

Further genes annotated to more specific terms (33):
Bos taurus (cattle) Metazoan signal recognition particle RNA (ENSBTAG00000060927.1), Bos taurus (cattle) Metazoan signal recognition particle RNA (ENSBTAG00000047006.2), Bos taurus (cattle) Metazoan signal recognition particle RNA (ENSBTAG00000049700.2), Bos taurus (cattle) Metazoan signal recognition particle RNA (ENSBTAG00000045977.2), Bos taurus (cattle) Metazoan signal recognition particle RNA (ENSBTAG00000048103.2), Bos taurus (cattle) Metazoan signal recognition particle RNA (ENSBTAG00000046896.2), Bos taurus (cattle) Metazoan signal recognition particle RNA (ENSBTAG00000060715.1), Bos taurus (cattle) Metazoan signal recognition particle RNA (ENSBTAG00000045781.2), Bos taurus (cattle) Metazoan signal recognition particle RNA (ENSBTAG00000057517.1), Bos taurus (cattle) Metazoan signal recognition particle RNA (ENSBTAG00000047242.2), Bos taurus (cattle) Metazoan signal recognition particle RNA (ENSBTAG00000048346.1), Bos taurus (cattle) Metazoan signal recognition particle RNA (ENSBTAG00000045977.3), Bos taurus (cattle) Metazoan signal recognition particle RNA (ENSBTAG00000048139.2), Bos taurus (cattle) Metazoan signal recognition particle RNA (ENSBTAG00000046896.3), Bos taurus (cattle) Metazoan signal recognition particle RNA (ENSBTAG00000045781.3), Bos taurus (cattle) Metazoan signal recognition particle RNA (ENSBTAG00000047140.2), Bos taurus (cattle) Metazoan signal recognition particle RNA (ENSBTAG00000047789.2), Bos taurus (cattle) Metazoan signal recognition particle RNA (ENSBTAG00000046487.3), Bos taurus (cattle) Metazoan signal recognition particle RNA (ENSBTAG00000047947.2, ENSBTAG00000061067.1), RN7SL1, Bos taurus (cattle) Metazoan signal recognition particle RNA (ENSBTAG00000046622.2), Bos taurus (cattle) Metazoan signal recognition particle RNA (ENSBTAG00000047359.2), Bos taurus (cattle) Metazoan signal recognition particle RNA (ENSBTAG00000065851.1), Bos taurus (cattle) Metazoan signal recognition particle RNA (ENSBTAG00000047359.3), Bos taurus (cattle) Metazoan signal recognition particle RNA (ENSBTAG00000066315.1),
Bos taurus (cattle) Metazoan signal recognition particle RNA (ENSBTAG00000066728.1), Bos taurus (cattle) Metazoan signal recognition particle RNA (ENSBTAG00000049551.1), Bos taurus (cattle) Metazoan signal recognition particle RNA (ENSBTAG00000048103.3), Bos taurus (cattle) Metazoan signal recognition particle RNA (ENSBTAG00000049551.2), Bos taurus (cattle) Metazoan signal recognition particle RNA (ENSBTAG00000048346.2), Bos taurus (cattle) Metazoan signal recognition particle RNA (ENSBTAG00000049700.1), Bos taurus (cattle) Metazoan signal recognition particle RNA (ENSBTAG00000048139.3), Bos taurus (cattle) Metazoan signal recognition particle RNA (ENSBTAG00000046487.2)
